pupal central nervous system
Drosophila melanogaster, Alliance of Genome Resources curated wild-type expression

Central nervous system of the pupa.

Identifier: FBbt:00110193
Parent terms: is a central nervous system; part of pupal nervous system
Child terms with annotated genes: pupal LN period neuron (3); pupal DN period neuron (3); pupal brain (31)

Genes expressed here (4):
- fru (fruitless): (pharate adult stage P12, RNA in situ) PMID:10861565; (pharate adult stage P15(i), RNA in situ) PMID:10861565; 9 more
- CCAP-R (Crustacean cardioactive peptide receptor): (P-stage, in situ reporter) PMID:29165248
- ETHR (ETHR): (P-stage, in situ reporter) PMID:29165248
- rk (rickets): (P-stage, in situ reporter) PMID:29165248

Further genes annotated to more specific terms (34):
- Clk (Clock)
- drl (derailed)
- dsx (doublesex)
- Pdf (Pigment-dispersing factor)
- per (period)
- plum (plum)
- Rab1 (Rab1)
- Rab10 (Rab10)
- Rab11 (Rab11)
- Rab14 (Rab14)
- Rab18 (Rab18)
- Rab19 (Rab19)
- Rab2 (Rab2)
- Rab21 (Rab21)
- Rab23 (Rab23)
- Rab26 (Rab26)
- Rab27 (Rab27)
- Rab3 (Rab3)
- Rab30 (Rab30)
- Rab32 (Rab32)
- Rab35 (Rab35)
- Rab39 (Rab39)
- Rab4 (Rab4)
- Rab5 (Rab5)
- Rab6 (Rab6)
- Rab7 (Rab7)
- Rab8 (Rab8)
- Rab9 (Rab9)
- RabX1 (RabX1)
- RabX4 (RabX4)
- RabX6 (RabX6)
- sick (sickie)
- tap (target of Poxn)
- tim (timeless)
